Gene list: BL6624 (FOXC2)
Species: Homo sapiens
Database: Harmonizome dataset NURSA Protein Complexes
Set type: protein complex
Association: protein-protein complex associations by identification of protein in complex recovered using IP-MS
Measurement: protein complex by immuno-precipitation followed by mass spectrometry

Genes (65):
- TARDBP (TAR DNA binding protein)
- HSPA5 (heat shock protein family A (Hsp70) member 5)
- HSP90AB1 (heat shock protein 90 alpha family class B member 1)
- UBAP2L (ubiquitin associated protein 2 like)
- GCN1 (GCN1 activator of EIF2AK4)
- RFC3 (replication factor C subunit 3)
- MAD1L1 (mitotic arrest deficient 1 like 1)
- MAGED2 (MAGE family member D2)
- FOXC1 (forkhead box C1)
- SMG6 (SMG6 nonsense mediated mRNA decay factor)
- NUDT5 (nudix hydrolase 5)
- HNRNPK (heterogeneous nuclear ribonucleoprotein K)
- KNSTRN (kinetochore localized astrin (SPAG5) binding protein)
- HSPA2 (heat shock protein family A (Hsp70) member 2)
- RFC5 (replication factor C subunit 5)
- RUVBL2 (RuvB like AAA ATPase 2)
- COPZ1 (coat protein complex I subunit zeta 1)
- API5 (apoptosis inhibitor 5)
- TUBB4B (tubulin beta 4B class IVb)
- TUBB6 (tubulin beta 6 class V)
- HSPA1B (heat shock protein family A (Hsp70) member 1B)
- SEPTIN9 (septin 9)
- OR7A5 (olfactory receptor family 7 subfamily A member 5)
- HNRNPM (heterogeneous nuclear ribonucleoprotein M)
- RUVBL1 (RuvB like AAA ATPase 1)
- DDX5 (DEAD-box helicase 5)
- LMNA (lamin A/C)
- PTBP1 (polypyrimidine tract binding protein 1)
- ACTG2 (actin gamma 2, smooth muscle)
- TUBB (tubulin beta class I)
- PCBP1 (poly(rC) binding protein 1)
- PRKDC (protein kinase, DNA-activated, catalytic subunit)
- ETS2 (ETS proto-oncogene 2, transcription factor)
- NUMA1 (nuclear mitotic apparatus protein 1)
- RPL11 (ribosomal protein L11)
- HSPB1 (heat shock protein family B (small) member 1)
- EEF1A2 (eukaryotic translation elongation factor 1 alpha 2)
- RFC2 (replication factor C subunit 2)
- TOP2A (DNA topoisomerase II alpha)
- RPS8 (ribosomal protein S8)
- PBRM1 (polybromo 1)
- ANAPC2 (anaphase promoting complex subunit 2)
- FLNA (filamin A)
- UBQLN1 (ubiquilin 1)
- HSPA8 (heat shock protein family A (Hsp70) member 8)
- NSF (N-ethylmaleimide sensitive factor, vesicle fusing ATPase)
- SYNE1 (spectrin repeat containing nuclear envelope protein 1)
- NDRG1 (N-myc downstream regulated 1)
- HSPA6 (heat shock protein family A (Hsp70) member 6)
- EXOSC6 (exosome component 6)
- ZNF43 (zinc finger protein 43)
- ARHGAP1 (Rho GTPase activating protein 1)
- RAB38 (RAB38, member RAS oncogene family)
- DCD (dermcidin)
- TUBB2A (tubulin beta 2A class IIa)
- TUBA3E (tubulin alpha 3e)
- POLDIP3 (DNA polymerase delta interacting protein 3)
- LMO7 (LIM domain 7)
- CALD1 (caldesmon 1)
- EIF4A2 (eukaryotic translation initiation factor 4A2)
- DDX39A (DExD-box helicase 39A)
- CCT3 (chaperonin containing TCP1 subunit 3)
- ACAP2 (ArfGAP with coiled-coil, ankyrin repeat and PH domains 2)
- HRNR (hornerin)
- GAR1 (GAR1 ribonucleoprotein)
